Organism: Homo sapiens
Source: Harmonizome dataset GeneSigDB Published Gene Signatures
Set type: PubMedID
Association: gene-PubMedID associations by PubMedID of publication reporting gene signature
Measurement: association by data aggregation

Genes (69):
- JADE1 (jade family PHD finger 1)
- TGFB2 (transforming growth factor beta 2)
- SOD2 (superoxide dismutase 2)
- ELN (elastin)
- CD276 (CD276 molecule)
- TJP2 (tight junction protein 2)
- P4HB (prolyl 4-hydroxylase subunit beta)
- ACSL5 (acyl-CoA synthetase long chain family member 5)
- CHMP2A (charged multivesicular body protein 2A)
- GCNT1 (glucosaminyl (N-acetyl) transferase 1)
- NPEPL1 (aminopeptidase like 1)
- TMEM38A (transmembrane protein 38A)
- CITED2 (Cbp/p300 interacting transactivator with ED-rich tail 2)
- GSN (gelsolin)
- EFHD1 (EF-hand domain family member D1)
- PPHLN1 (periphilin 1)
- SORBS3 (sorbin and SH3 domain containing 3)
- UBE2L6 (ubiquitin conjugating enzyme E2 L6)
- ADGRE5 (adhesion G protein-coupled receptor E5)
- RBM41 (RNA binding motif protein 41)
- ETHE1 (ETHE1 persulfide dioxygenase)
- USP1 (ubiquitin specific peptidase 1)
- CDK6 (cyclin dependent kinase 6)
- LCN2 (lipocalin 2)
- COXFA4L3 (cytochrome c oxidase associated subunit FA4L3)
- TOM1L2 (target of myb1 like 2 membrane trafficking protein)
- JCAD (junctional cadherin 5 associated)
- ALG9 (ALG9 alpha-1,2-mannosyltransferase)
- ZDHHC3 (zDHHC palmitoyltransferase 3)
- CLIC1 (CLIC family member 1)
- EIF5B (eukaryotic translation initiation factor 5B)
- IRF7 (interferon regulatory factor 7)
- CDKN1B (cyclin dependent kinase inhibitor 1B)
- DPP4 (dipeptidyl peptidase 4)
- GPR35 (G protein-coupled receptor 35)
- ENC1 (ectodermal-neural cortex 1)
- HLA-F (major histocompatibility complex, class I, F)
- EHHADH (enoyl-CoA hydratase and 3-hydroxyacyl CoA dehydrogenase)
- SEL1L (SEL1L adaptor subunit of SYVN1 ubiquitin ligase)
- BTBD6 (BTB domain containing 6)
- AGPAT4 (1-acylglycerol-3-phosphate O-acyltransferase 4)
- GNAL (G protein subunit alpha L)
- THOC1 (THO complex subunit 1)
- OSR2 (odd-skipped related transciption factor 2)
- RNF141 (ring finger protein 141)
- DYNC1H1 (dynein cytoplasmic 1 heavy chain 1)
- HSPH1 (heat shock protein family H (Hsp110) member 1)
- HAT1 (histone acetyltransferase 1)
- FAM32A (family with sequence similarity 32 member A)
- NHSL3 (NHS like 3)
- FES (FES proto-oncogene, tyrosine kinase)
- SH3BP4 (SH3 domain binding protein 4)
- PPP1R18 (protein phosphatase 1 regulatory subunit 18)
- SYP (synaptophysin)
- ERGIC3 (ERGIC and golgi 3)
- PIM1 (Pim-1 proto-oncogene, serine/threonine kinase)
- SPINT2 (serine peptidase inhibitor, Kunitz type 2)
- PLTP (phospholipid transfer protein)
- NRP1 (neuropilin 1)
- CRYL1 (crystallin lambda 1)
- USP38 (ubiquitin specific peptidase 38)
- FOSL2 (FOS like 2, AP-1 transcription factor subunit)
- TRADD (TNFRSF1A associated via death domain)
- VRK2 (VRK serine/threonine kinase 2)
- TAF12 (TATA-box binding protein associated factor 12)
- F11R (F11 receptor)
- PXDN (peroxidasin)
- SCYL2 (SCY1 like pseudokinase 2)
- TCHP (trichoplein keratin filament binding)

Gene set: 19530251_suppinfo6
Study: PMID:19530251
Link: http://genesigdb.org/genesigdb/signaturedetail.jsp?signatureId=19530251_suppinfo6
